Organism: Homo sapiens
Source: Enrichr library BioPlanet 2019
Set type: genes taking part in a curated pathway
Resource: https://tripod.nih.gov/bioplanet/

Genes (67):
LPA, MAP3K5, ARHGEF17, MAP3K14, PRKCE, NFKB1, PRKCB, ARHGEF3, PLD5, SLC9B1, PRKD1, NFKB2, ARHGEF15, BCL2, PRKCG, ARHGEF11, AKT2, ARHGEF19, PHKA2, ARHGEF10, CDC42, MAP3K15, IKBKB, MAP3K13, ARHGEF4,
PRKCZ, PRKCD, LPAR1, NFKBIA, SRF, SLC9B2, PXN, MAP3K11, PRKCI, PRKCA, IKBKE, MAP2K7, MAP2K4, MAPK8, TBXA2R, MAP3K1, RHOA, ARHGEF12, IKBKG, MAP3K10, PRKCQ, PDPK1, ARHGEF5, ARHGEF1, ARHGEF18,
ARHGEF10L, RDX, ROCK1, PRKCH, PLD3, PLD4, PIK3CB, PLD2, MAP3K12, AKT1, AKT3, PTK2, ATF6B, PLD6, PLD1, ROCK2, ARHGEF7

Gene list: G alpha 13 pathway
